# TP53 (tumor protein p53) (part 3 of 5)

Organism: Homo sapiens
Source: TFLink, small- and large-scale evidence

Targets, continued:
IRAG2, IRAK1, IRAK1BP1, IRAK2, IRAK3, IRAK4, IREB2, IRF1, IRF2, IRF2BP1, IRF2BP2, IRF2BPL, IRF3, IRF4, IRF5, IRF6, IRF7, IRF8, IRF9, IRGM, IRGQ, IRS1, IRS2, IRX1, IRX2,
IRX2-DT, IRX3, IRX4, IRX5, ISCA1, ISCA2, ISCU, ISG15, ISG20, ISG20L2, ISL1, ISL2, ISLR, ISLR2, ISM1, ISM2, ISOC1, ISOC2, IST1, ISX, ISY1, ISYNA1, ITCH, ITFG1, ITFG2,
ITGA1, ITGA10, ITGA11, ITGA2, ITGA2B, ITGA3, ITGA4, ITGA5, ITGA6, ITGA7, ITGA9, ITGAE, ITGAL, ITGAM, ITGAV, ITGAX, ITGB1, ITGB1BP1, ITGB1BP2, ITGB2, ITGB3, ITGB3BP, ITGB4, ITGB5, ITGB6,
ITGB7, ITGB8, ITGBL1, ITIH1, ITIH3, ITIH4, ITIH5, ITK, ITLN2, ITM2A, ITM2B, ITM2C, ITPA, ITPK1, ITPKA, ITPKB, ITPKC, ITPR1, ITPR2, ITPR3, ITPRID1, ITPRID2, ITPRIP, ITPRIPL1, ITPRIPL2,
ITSN1, ITSN2, IVD, IVL, IVNS1ABP, IWS1, IYD, IZUMO1, IZUMO1R, IZUMO4, JADE1, JADE2, JADE3, JAG1, JAG2, JAGN1, JAK1, JAK2, JAK3, JAKMIP1, JAKMIP3, JAM2, JAM3, JAML, JARID2,
JAZF1, JCAD, JDP2, JHY, JKAMP, JMJD1C, JMJD4, JMJD6, JMJD7, JMJD8, JMY, JOSD1, JOSD2, JPH1, JPH2, JPH3, JPH4, JPT1, JPT2, JRK, JRKL, JSRP1, JTB, JUN, JUNB,
JUND, JUP, KAAG1, KALRN, KANK1, KANK2, KANK3, KANK4, KANSL1, KANSL1L, KANSL2, KANSL3, KANTR, KARS1, KASH5, KAT14, KAT2A, KAT2B, KAT5, KAT6A, KAT6B, KAT7, KAT8, KATNA1, KATNAL1,
KATNAL2, KATNB1, KATNBL1, KATNIP, KAZALD1, KAZN, KBTBD11, KBTBD12, KBTBD2, KBTBD3, KBTBD4, KBTBD6, KBTBD7, KBTBD8, KCMF1, KCNA1, KCNA2, KCNA3, KCNA4, KCNA5, KCNA6, KCNA7, KCNAB1, KCNAB2, KCNAB3,
KCNB1, KCNB2, KCNC2, KCNC3, KCNC4, KCND1, KCND2, KCND3, KCNE1, KCNE2, KCNE3, KCNE4, KCNF1, KCNG3, KCNH1, KCNH2, KCNH3, KCNH4, KCNH5, KCNH6, KCNH7, KCNH8, KCNIP1, KCNIP2, KCNIP3,
KCNIP4, KCNJ10, KCNJ11, KCNJ12, KCNJ13, KCNJ15, KCNJ16, KCNJ18, KCNJ2, KCNJ3, KCNJ4, KCNJ5, KCNJ5-AS1, KCNJ6, KCNJ9, KCNK1, KCNK10, KCNK12, KCNK13, KCNK18, KCNK2, KCNK5, KCNK6, KCNK7, KCNMA1,
KCNMB2, KCNMB4, KCNN1, KCNN2, KCNN3, KCNN4, KCNQ1, KCNQ2, KCNQ3, KCNQ4, KCNQ5, KCNS1, KCNS2, KCNS3, KCNT1, KCNU1, KCNV1, KCNV2, KCP, KCTD1, KCTD10, KCTD11, KCTD12, KCTD13, KCTD14,
KCTD15, KCTD16, KCTD17, KCTD18, KCTD19, KCTD2, KCTD20, KCTD21, KCTD3, KCTD5, KCTD6, KCTD7, KCTD8, KCTD9, KDELR1, KDELR2, KDELR3, KDF1, KDM1A, KDM1B, KDM2A, KDM2B, KDM3A, KDM3B, KDM4A,
KDM4B, KDM4C, KDM4D, KDM5A, KDM5B, KDM5C, KDM5D, KDM6A, KDM6B, KDM7A, KDM8, KDR, KDSR, KEAP1, KEL, KGD4, KHDC1, KHDC4, KHDRBS1, KHDRBS2, KHDRBS3, KHK, KHNYN, KHSRP, KIAA0040,
KIAA0232, KIAA0319, KIAA0319L, KIAA0408, KIAA0513, KIAA0586, KIAA0753, KIAA0825, KIAA0930, KIAA1143, KIAA1191, KIAA1210, KIAA1217, KIAA1328, KIAA1549, KIAA1586, KIAA1614, KIAA1671, KIAA1755, KIAA1958, KIAA2012, KIAA2013, KICS2, KIDINS220, KIF11,
KIF12, KIF13A, KIF13B, KIF14, KIF15, KIF16B, KIF17, KIF18A, KIF18B, KIF1A, KIF1B, KIF1C, KIF20A, KIF20B, KIF21A, KIF21B, KIF22, KIF23, KIF26A, KIF26B, KIF27, KIF2A, KIF2B, KIF2C, KIF3A,
KIF3B, KIF3C, KIF4A, KIF5A, KIF5B, KIF5C, KIF6, KIF7, KIF9, KIFAP3, KIFBP, KIFC1, KIFC2, KIFC3, KIN, KIR3DL2, KIRREL1, KIRREL2, KIRREL3, KISS1, KISS1R, KIT, KITLG, KIZ, KLC1,
KLC2, KLC3, KLC4, KLF10, KLF11, KLF13, KLF14, KLF15, KLF16, KLF2, KLF3, KLF4, KLF5, KLF6, KLF7, KLF9, KLHDC1, KLHDC10, KLHDC2, KLHDC3, KLHDC4, KLHDC7A, KLHDC7B, KLHDC8A, KLHDC8B,
KLHDC9, KLHL10, KLHL11, KLHL12, KLHL13, KLHL17, KLHL18, KLHL2, KLHL20, KLHL21, KLHL22, KLHL23, KLHL24, KLHL25, KLHL26, KLHL27, KLHL28, KLHL29, KLHL3, KLHL30, KLHL32, KLHL33, KLHL34, KLHL35, KLHL36,
KLHL38, KLHL4, KLHL42, KLHL5, KLHL6, KLHL7, KLHL8, KLHL9, KLK1, KLK10, KLK13, KLK2, KLK3, KLK4, KLK6, KLK7, KLK8, KLK9, KLKB1, KLLN, KLRC1, KLRC2, KLRD1, KLRF1, KLRF2,
KLRG1, KLRG2, KLRK1, KMO, KMT2A, KMT2B, KMT2C, KMT2D, KMT2E, KMT5A, KMT5B, KMT5C, KNL1, KNOP1, KNSTRN, KNTC1, KPLCE, KPNA1, KPNA2, KPNA3, KPNA4, KPNA5, KPNA6, KPNA7, KPNB1,
KPRP, KPTN, KRABD1, KRABD2, KRABD3, KRABD4, KRABD5, KRAS, KRCC1, KREMEN1, KREMEN2, KRI1, KRIT1, KRR1, KRT1, KRT10, KRT10-AS1, KRT13, KRT14, KRT15, KRT16, KRT17, KRT18, KRT19, KRT2,
KRT222, KRT23, KRT34, KRT35, KRT36, KRT39, KRT4, KRT5, KRT6A, KRT6B, KRT7, KRT72, KRT73, KRT74, KRT75, KRT76, KRT78, KRT8, KRT80, KRT83, KRT86, KRT9, KRTAP1-5, KRTAP10-1, KRTAP10-2,
KRTAP10-4, KRTAP10-6, KRTAP10-7, KRTAP12-1, KRTAP19-3, KRTAP19-4, KRTAP2-3, KRTAP2-4, KRTAP20-3, KRTAP3-1, KRTAP4-4, KRTAP4-5, KRTAP4-6, KRTAP4-9, KRTAP5-10, KRTAP5-11, KRTAP5-2, KRTAP5-5, KRTAP5-6, KRTAP5-7, KRTAP7-1, KRTAP9-4, KRTAP9-6, KRTAP9-9, KRTCAP2,
KRTCAP3, KRTDAP, KSR1, KSR2, KTI12, KTN1, KXD1, KY, KYAT1, KYAT3, KYNU, L1CAM, L1TD1, L2HGDH, L3HYPDH, L3MBTL1, L3MBTL2, L3MBTL3, L3MBTL4, LACC1, LACRT, LACTB, LACTB2, LAD1, LAG3,
LAGE3, LAIR1, LAIR2, LAMA1, LAMA2, LAMA3, LAMA4, LAMA5, LAMB1, LAMB2, LAMB3, LAMB4, LAMC1, LAMC2, LAMC3, LAMP1, LAMP2, LAMP3, LAMP5, LAMTOR1, LAMTOR2, LAMTOR3, LAMTOR4, LAMTOR5, LANCL1,
LANCL2, LAP3, LAPTM4A, LAPTM4B, LAPTM5, LARGE1, LARGE2, LARP1, LARP1B, LARP4, LARP4B, LARP6, LARP7, LARS1, LARS2, LAS1L, LASP1, LASP1NB, LAT, LAT2, LATS1, LATS2, LAX1, LAYN, LBH,
LBHD1, LBHD2, LBR, LBX1, LBX2, LCA5, LCA5L, LCAT, LCE1B, LCE1C, LCE1E, LCE1F, LCE3D, LCE3E, LCE5A, LCE6A, LCK, LCLAT1, LCMT1, LCMT2, LCN10, LCN15, LCN2, LCN8, LCN9,
LCOR, LCORL, LCP1, LCP2, LCT, LDAF1, LDAH, LDB1, LDB2, LDB3, LDHA, LDHB, LDHD, LDLR, LDLRAD1, LDLRAD2, LDLRAD3, LDLRAD4, LDLRAP1, LDOC1, LECT2, LEF1, LEFTY1, LEFTY2, LEKR1,
LEMD1, LEMD2, LEMD3, LENG1, LENG8, LEO1, LEP, LEPR, LEPROT, LEPROTL1, LETM1, LETM2, LETMD1, LFNG, LGALS1, LGALS12, LGALS2, LGALS3, LGALS3BP, LGALS4, LGALS7, LGALS8, LGALS9, LGALS9C, LGALSL,
LGI1, LGI2, LGI3, LGI4, LGMN, LGR4, LGR5, LGR6, LHB, LHCGR, LHFPL1, LHFPL2, LHFPL4, LHFPL5, LHFPL6, LHFPL7, LHPP, LHX1, LHX2, LHX3, LHX4, LHX6, LHX8, LHX9, LIAS,
LIAT1, LIF, LIFR, LIG1, LIG3, LIG4, LILRA1, LILRA2, LILRA4, LILRB3, LIMA1, LIMCH1, LIMD1, LIMD2, LIME1, LIMK1, LIMK2, LIMS1, LIMS2, LIN28A, LIN28B, LIN37, LIN52, LIN54, LIN7A,
LIN7B, LIN7C, LIN9, LINC02203, LINC02693, LINC02694, LINC02898, LINC02961, LINC03040, LINGO1, LINGO2, LINS1, LIPA, LIPC, LIPE, LIPF, LIPG, LIPH, LIPT1, LIPT2, LITAF, LIX1, LIX1L, LKAAEAR1, LLGL1,
LLGL2, LLPH, LMAN1, LMAN1L, LMAN2, LMAN2L, LMBR1, LMBR1L, LMBRD1, LMBRD2, LMCD1, LMF1, LMF2, LMLN, LMNA, LMNB1, LMNB2, LMNTD1, LMNTD2, LMO1, LMO2, LMO3, LMO4, LMO7, LMO7DN,
LMOD1, LMTK1, LMTK2, LMTK3, LMX1A, LMX1B, LNP1, LNPEP, LNPK, LNX1, LNX2, LOC100505841, LOC101059915, LOC102723971, LOC400499, LOC402624, LOC440313, LOC441493, LOC645967, LOC730098, LONP1, LONP2, LONRF1, LONRF3, LORICRIN,
LOX, LOXHD1, LOXL1, LOXL2, LOXL3, LOXL4, LPA, LPAR1, LPAR2, LPAR3, LPAR5, LPAR6, LPCAT1, LPCAT2, LPCAT3, LPCAT4, LPGAT1, LPIN1, LPIN2, LPIN3, LPL, LPO, LPP, LPXN, LRAT,
LRATD1, LRATD2, LRBA, LRCH1, LRCH2, LRCH3, LRCH4, LRCOL1, LRFN2, LRFN3, LRFN4, LRFN5, LRG1, LRGUK, LRIF1, LRIG1, LRIG2, LRIG3, LRMDA, LRP1, LRP10, LRP11, LRP12, LRP1B, LRP2,
LRP2BP, LRP3, LRP4, LRP5, LRP5L, LRP6, LRP8, LRPAP1, LRPPRC, LRR1, LRRC1, LRRC10, LRRC10B, LRRC14, LRRC15, LRRC2, LRRC20, LRRC23, LRRC24, LRRC25, LRRC26, LRRC27, LRRC28, LRRC3, LRRC30,
LRRC32, LRRC34, LRRC36, LRRC37A3, LRRC37B, LRRC38, LRRC39, LRRC3C, LRRC4, LRRC40, LRRC41, LRRC42, LRRC43, LRRC45, LRRC46, LRRC47, LRRC49, LRRC4C, LRRC52, LRRC55, LRRC56, LRRC57, LRRC58, LRRC59, LRRC61,
LRRC63, LRRC66, LRRC69, LRRC7, LRRC71, LRRC73, LRRC74B, LRRC75A, LRRC75B, LRRC8A, LRRC8B, LRRC8C, LRRC8D, LRRC8E, LRRC9, LRRCC1, LRRD1, LRRFIP1, LRRFIP2, LRRIQ1, LRRIQ3, LRRIQ4, LRRK1, LRRK2, LRRN1,
LRRN2, LRRN3, LRRN4, LRRTM3, LRRTM4, LRSAM1, LRTM1, LRTM2, LRTOMT, LRWD1, LSAMP, LSG1, LSM1, LSM10, LSM11, LSM12, LSM14A, LSM14B, LSM2, LSM3, LSM4, LSM5, LSM6, LSM7, LSM8,
LSMEM1, LSP1, LSR, LSS, LST1, LTA, LTA4H, LTAP1, LTB4R, LTB4R2, LTBP1, LTBP2, LTBP3, LTBP4, LTBR, LTC4S, LTF, LTK, LTN1, LTO1, LTV1, LUC7L, LUC7L2, LUC7L3, LUM,
LURAP1, LURAP1L, LUZP1, LUZP2, LUZP6, LVRN, LXN, LY6D, LY6E, LY6G5B, LY6G5C, LY6G6C, LY6G6D, LY6G6E, LY6H, LY6K, LY75, LY86, LY9, LYAR, LYL1, LYLDT1, LYN, LYNX1, LYPD1,
LYPD3, LYPD5, LYPD6, LYPD6B, LYPD8, LYPLA1, LYPLA2, LYPLAL1, LYRM1, LYRM2, LYRM4, LYRM7, LYRM9, LYSET, LYSMD1, LYSMD2, LYSMD3, LYSMD4, LYST, LYVE1, LYZ, LYZL1, LYZL4, LYZL6, LZIC,
LZTFL1, LZTR1, LZTS1, LZTS2, LZTS3, M1AP, M6PR, MAB21L2, MAB21L3, MAB21L4, MACC1, MACF1, MACIR, MACO1, MACROD1, MACROD2, MACROH2A1, MACROH2A2, MAD1L1, MAD2L1, MAD2L1BP, MAD2L2, MADCAM1, MADD, MAEA,
MAEL, MAF, MAF1, MAFA, MAFB, MAFF, MAFG, MAFK, MAG, MAGEA1, MAGEA11, MAGEA12, MAGEA4, MAGEB1, MAGEB10, MAGEB2, MAGEB3, MAGED1, MAGED2, MAGEE2, MAGEF1, MAGEH1, MAGEL2, MAGI1, MAGI2,
MAGI3, MAGIX, MAGOH, MAGOHB, MAGT1, MAIP1, MAJIN, MAK, MAK16, MAL2, MALL, MALRD1, MALSU1, MALT1, MAMDC4, MAML1, MAML2, MAML3, MAMLD1, MAMSTR, MAN1A1, MAN1A2, MAN1B1, MAN1C1, MAN2A1,
MAN2A2, MAN2B1, MAN2B2, MAN2C1, MANBA, MANBAL, MANEA, MANEAL, MANF, MANSC1, MAOA, MAOB, MAP10, MAP1A, MAP1B, MAP1LC3A, MAP1LC3B, MAP1LC3B2, MAP1S, MAP2, MAP2K1, MAP2K2, MAP2K3, MAP2K4, MAP2K5,
MAP2K6, MAP2K7, MAP3K1, MAP3K10, MAP3K11, MAP3K12, MAP3K13, MAP3K14, MAP3K15, MAP3K19, MAP3K2, MAP3K20, MAP3K21, MAP3K3, MAP3K4, MAP3K5, MAP3K6, MAP3K7, MAP3K7CL, MAP3K8, MAP3K9, MAP4, MAP4K1, MAP4K2, MAP4K3,
MAP4K4, MAP4K5, MAP6, MAP6D1, MAP7, MAP7D1, MAP7D2, MAP7D3, MAP9, MAPDA, MAPK1, MAPK10, MAPK11, MAPK12, MAPK13, MAPK14, MAPK1IP1L, MAPK3, MAPK4, MAPK6, MAPK7, MAPK8, MAPK8IP1, MAPK8IP2, MAPK8IP3,
MAPK9, MAPKAP1, MAPKAPK2, MAPKAPK3, MAPKAPK5, MAPKBP1, MAPRE2, MAPRE3, MAPT, MARCHF1, MARCHF10, MARCHF11, MARCHF2, MARCHF3, MARCHF4, MARCHF5, MARCHF6, MARCHF7, MARCHF8, MARCHF9, MARCKS, MARCKSL1, MARCO, MARCOL, MARF1,
MARK1, MARK2, MARK3, MARK4, MARS1, MARS2, MARVELD1, MARVELD2, MARVELD3, MAS1, MASP2, MAST1, MAST2, MAST3, MAST4, MASTL, MAT1A, MAT2A, MAT2B, MATCAP1, MATCAP2, MATK, MATN1, MATN2, MATN4,
MATR3, MAU2, MAVS, MAX, MAZ, MB, MB21D2, MBD1, MBD2, MBD3, MBD3L1, MBD4, MBD5, MBD6, MBIP, MBL2, MBLAC1, MBLAC2, MBNL1, MBNL2, MBNL3, MBOAT1, MBOAT2, MBOAT7, MBP,
MBTD1, MBTPS1, MBTPS2, MC1R, MC3R, MC4R, MC5R, MCAM, MCAT, MCC, MCCC1, MCCC2, MCCD1, MCEE, MCEMP1, MCF2, MCF2L, MCF2L2, MCFD2, MCHR1, MCHR2, MCIDAS, MCL1, MCM10, MCM2,
MCM3, MCM3AP, MCM4, MCM5, MCM6, MCM7, MCM8, MCM9, MCMBP, MCMDC2, MCOLN1, MCOLN2, MCOLN3, MCPH1, MCRIP1, MCRIP2, MCRS1, MCTP1, MCTP2, MCTS1, MCU, MCUB, MCUR1, MDC1, MDFI,
MDFIC, MDGA1, MDGA2, MDH1, MDH1B, MDH2, MDK, MDM2, MDM4, MDN1, MDP1, MDS2, ME1, ME2, ME3, MEA1, MEAF6, MEAK7, MECOM, MECP2, MECR, MED1, MED10, MED11, MED12,
MED12L, MED13, MED13L, MED14, MED15, MED16, MED17, MED18, MED19, MED20, MED21, MED22, MED23, MED24, MED25, MED26, MED27, MED28, MED29, MED30, MED31, MED4, MED6, MED7, MED8,
MED9, MEDAG, MEF2A, MEF2B, MEF2C, MEF2D, MEFV, MEGF10, MEGF11, MEGF6, MEGF8, MEGF9, MEI1, MEIG1, MEIKIN, MEIOB, MEIOC, MEIOSIN, MEIS1, MEIS2, MEIS3, MELK, MELTF, MEMO1, MEN1,
MEOX1, MEOX2, MEP1A, MEPCE, MEPE, MERTK, MESD, MESP1, MEST, MET, METAP1, METAP1D, METAP2, METRN, METRNL, METTL1, METTL13, METTL14, METTL15, METTL16, METTL17, METTL18, METTL21A, METTL22, METTL23,
METTL25, METTL25B, METTL26, METTL27, METTL2A, METTL2B, METTL3, METTL4, METTL5, METTL6, METTL8, METTL9, MEX3A, MEX3B, MEX3C, MEX3D, MFAP1, MFAP2, MFAP3, MFAP3L, MFAP4, MFAP5, MFF, MFGE8, MFHAS1,
MFN1, MFN2, MFNG, MFSD1, MFSD11, MFSD12, MFSD2A, MFSD2B, MFSD6, MFSD6L, MFSD8, MGA, MGAM, MGARP, MGAT1, MGAT2, MGAT3, MGAT4A, MGAT4B, MGAT4D, MGAT5, MGAT5B, MGLL, MGME1, MGMT,
MGP, MGRN1, MGST1, MGST2, MGST3, MIA, MIA-RAB4B, MIA2, MIA3, MIB1, MIB2, MICAL1, MICAL2, MICAL3, MICALL1, MICALL2, MICB, MICOS10, MICOS10-NBL1, MICOS13, MICU1, MICU2, MICU3, MID1, MID1IP1,
MID2, MIDEAS, MIDN, MIEF1, MIEF2, MIEN1, MIER1, MIER2, MIER3, MIF, MIF4GD, MIGA1, MIGA2, MIIP, MILR1, MIMS1, MIMS2, MINAR1, MINAR2, MINDY1, MINDY2, MINDY3, MINDY4, MINK1, MINPP1,
MIOS, MIOX, MIP, MIPEP, MIPOL1, MIR1915HG, MIR9-1HG, MIS12, MIS18A, MIS18BP1, MISFA, MISO1, MISP, MISP3, MITD1, MITF, MIX23, MKI67, MKKS, MKLN1, MKNK1, MKNK2, MKRN1, MKRN2, MKRN2OS,
MKRN3, MKS1, MKX, MLC1, MLEC, MLF1, MLF2, MLH1, MLH3, MLIP, MLKL, MLLT1, MLLT10, MLLT11, MLLT3, MLLT6, MLNR, MLPH, MLST8, MLX, MLXIP, MLXIPL, MLYCD, MMAA, MMAB,
MMACHC, MMADHC, MMD, MME, MMEL1, MMGT1, MMP1, MMP10, MMP11, MMP13, MMP14, MMP15, MMP16, MMP17, MMP19, MMP2, MMP20, MMP21, MMP23B, MMP24, MMP24OS, MMP25, MMP28, MMP3, MMP7,
MMP8, MMP9, MMRN1, MMRN2, MMS19, MMS22L, MMUT, MN1, MNAT1, MND1, MNMIP1, MNS1, MNT, MNX1, MOAP1, MOB1A, MOB1B, MOB2, MOB3A, MOB3B, MOB3C, MOB4, MOBP, MOCOS, MOCS1,
MOCS2, MOCS3, MOG, MOGAT1, MOGAT3, MOGS, MOK, MON1A, MON1B, MON2, MORC1, MORC2, MORC3, MORC4, MORF4L1, MORF4L2, MORN1, MORN2, MORN3, MORN4, MORN5, MOSMO, MOSPD1, MOSPD2, MOSPD3,
MOV10, MOV10L1, MOXD1, MPC1, MPC2, MPDU1, MPDZ, MPG, MPHOSPH10, MPHOSPH6, MPHOSPH8, MPHOSPH9, MPI, MPIG6B, MPLKIP, MPND, MPO, MPP1, MPP2, MPP3, MPP4, MPP7, MPPE1, MPPED1, MPPED2,
MPRIP, MPST, MPV17, MPV17L2, MPZ, MPZL1, MPZL2, MPZL3, MR1, MRAS, MRC2, MRE11, MREG, MRFAP1, MRFAP1L1, MRGBP, MRGPRD, MRGPRF, MRGPRX2, MRGPRX4, MRI1, MRLN, MRM1, MRM2, MRM3,
MRNIP, MRO, MROH1, MROH2A, MROH2B, MROH5, MROH6, MROH8, MROH9, MRPL1, MRPL10, MRPL11, MRPL12, MRPL13, MRPL14, MRPL15, MRPL16, MRPL17, MRPL18, MRPL19, MRPL2, MRPL20, MRPL21, MRPL22, MRPL24,
MRPL27, MRPL28, MRPL3, MRPL30, MRPL32, MRPL33, MRPL34, MRPL35, MRPL36, MRPL37, MRPL38, MRPL39, MRPL4, MRPL40, MRPL41, MRPL42, MRPL43, MRPL44, MRPL45, MRPL46, MRPL47, MRPL48, MRPL49, MRPL50, MRPL51,
MRPL52, MRPL53, MRPL54, MRPL55, MRPL57, MRPL58, MRPL9, MRPS10, MRPS11, MRPS12, MRPS14, MRPS15, MRPS16, MRPS17, MRPS18A, MRPS18B, MRPS18C, MRPS2, MRPS21, MRPS22, MRPS23, MRPS24, MRPS25, MRPS26, MRPS27,
MRPS28, MRPS30, MRPS31, MRPS33, MRPS34, MRPS35, MRPS5, MRPS6, MRPS7, MRPS9, MRRF, MRS2, MRTFA, MRTFB, MRTO4, MS4A1, MS4A10, MS4A13, MS4A14, MS4A15, MS4A18, MS4A3, MS4A4A, MS4A5, MS4A6A,
MS4A6E, MS4A7, MSANTD1, MSANTD2, MSANTD3, MSANTD4, MSC, MSGN1, MSH2, MSH3, MSH4, MSH5, MSH6, MSI1, MSI2, MSL1, MSL2, MSL3, MSLN, MSLNL, MSMB, MSMO1, MSMP, MSN, MSR1,
MSRA, MSRB1, MSRB2, MSRB3, MST1, MST1R, MSTO1, MSX1, MSX2, MT-ATP6, MT-ATP8, MT-CO1, MT-CO3, MT-CYB, MT-ND1, MT-ND2, MT-ND3, MT-ND4, MT-ND4L, MT-ND5, MT-ND6, MT1A, MT1B, MT1E, MT1F,
MT1M, MT1X, MT2A, MT3, MT4, MTA1, MTA2, MTA3, MTAP, MTARC1, MTARC2, MTBP, MTCH1, MTCH2, MTCL1, MTCL2, MTCL3, MTCP1, MTDH, MTERF1, MTERF2, MTERF3, MTERF4, MTF1, MTF2,
MTFMT, MTFP1, MTFR1, MTFR1L, MTFR2, MTG1, MTG2, MTHFD1, MTHFD1L, MTHFD2, MTHFD2L, MTHFR, MTHFS, MTHFSD, MTIF2, MTIF3, MTLN, MTM1, MTMR1, MTMR10, MTMR11, MTMR12, MTMR14, MTMR2, MTMR3,
MTMR4, MTMR6, MTMR7, MTMR8, MTMR9, MTNAP1, MTNR1A, MTO1, MTOR, MTPAP, MTPN, MTR, MTRES1, MTREX, MTRF1, MTRF1L, MTRFR, MTRNR2L1, MTRNR2L3, MTRR, MTSS1, MTSS2, MTTP, MTURN, MTUS1,
MTUS2, MTX1, MTX2, MTX3, MUC1, MUC12, MUC13, MUC15, MUC16, MUC17, MUC19, MUC2, MUC20, MUC21, MUC3A, MUC4, MUC5B, MUC6, MUC7, MUCL1, MUCL3, MUL1, MUS81, MUSK, MUSTN1,
MUTYH, MVB12A, MVB12B, MVD, MVK, MVP, MX1, MX2, MXD1, MXD3, MXD4, MXI1, MXRA7, MXRA8, MYADM, MYB, MYBBP1A, MYBL1, MYBL2, MYBPC1, MYBPC2, MYBPH, MYBPHL, MYC, MYCBP,
MYCBP2, MYCBPAP, MYCL, MYCN, MYD88, MYDGF, MYEF2, MYEOV, MYG1, MYH10, MYH11, MYH13, MYH14, MYH15, MYH2, MYH3, MYH7B, MYH9, MYL1, MYL10, MYL11, MYL12A, MYL12B, MYL2, MYL3,
MYL5, MYL6, MYL6B, MYL7, MYL9, MYLIP, MYLK, MYLK3, MYMK, MYNN, MYO10, MYO15A, MYO15B, MYO16, MYO18A, MYO18B, MYO19, MYO1A, MYO1B, MYO1C, MYO1D, MYO1E, MYO1F, MYO1G, MYO1H,
MYO3B, MYO5A, MYO5B, MYO5C, MYO6, MYO7A, MYO7B, MYO9A, MYO9B, MYOCD, MYOF, MYOM1, MYOM2, MYOM3, MYORG, MYOT, MYOZ3, MYPN, MYPOP, MYRF, MYRFL, MYRIP, MYSM1, MYT1L, MYZAP,
MZB1, MZF1, MZT1, MZT2A, MZT2B, N4BP1, N4BP2, N4BP2L1, N4BP2L2, N4BP3, NAA10, NAA15, NAA16, NAA20, NAA25, NAA30, NAA35, NAA38, NAA40, NAA50, NAA60, NAA80, NAAA, NAALAD2, NAALADL1,
NAALADL2, NAB1, NAB2, NABP1, NABP2, NACA, NACA2, NACC1, NACC2, NADK, NADK2, NADSYN1, NAE1, NAF1, NAGA, NAGK, NAGLU, NAGPA, NAGS, NAIF1, NAIP, NALCN, NALF1, NALF2, NAMPT,
NANOG, NANOS1, NANOS2, NANOS3, NANP, NANS, NAP1L1, NAP1L3, NAP1L4, NAP1L5, NAPA, NAPB, NAPEPLD, NAPG, NAPRT, NAPSA, NARF, NARS1, NARS2, NASP, NAT1, NAT10, NAT14, NAT16, NAT2,
NAT8, NAT9, NATD1, NAV1, NAV2, NAV3, NAXD, NAXE, NBAS, NBDY, NBEA, NBEAL1, NBEAL2, NBL1, NBN, NBPF1, NBPF11, NBPF12, NBPF14, NBPF15, NBPF19, NBPF26, NBPF3, NBPF9, NBR1,
NCALD, NCAM1, NCAM2, NCAN, NCAPD2, NCAPD3, NCAPG, NCAPG2, NCAPH, NCAPH2, NCBP1, NCBP2, NCBP2AS2, NCBP2L, NCBP3, NCDN, NCEH1, NCF2, NCF4, NCK1, NCK2, NCKAP1, NCKAP1L, NCKAP5, NCKAP5L,
NCKIPSD, NCLN, NCMAP, NCOA1, NCOA2, NCOA3, NCOA4, NCOA5, NCOA6, NCOA7, NCOR1, NCOR2, NCR3, NCR3LG1, NCS1, NCSTN, NDC1, NDC80, NDE1, NDEL1, NDFIP1, NDFIP2, NDN, NDNF, NDOR1,
NDP, NDRG1, NDRG2, NDRG3, NDRG4, NDST1, NDST2, NDST3, NDST4, NDUFA1, NDUFA10, NDUFA11, NDUFA12, NDUFA13, NDUFA2, NDUFA3, NDUFA5, NDUFA6, NDUFA7, NDUFA8, NDUFA9, NDUFAB1, NDUFAF1, NDUFAF2, NDUFAF3,
NDUFAF4, NDUFAF5, NDUFAF6, NDUFAF7, NDUFAF8, NDUFB1, NDUFB10, NDUFB11, NDUFB2, NDUFB3, NDUFB4, NDUFB5, NDUFB6, NDUFB7, NDUFB8, NDUFB9, NDUFC1, NDUFC2, NDUFC2-KCTD14, NDUFS1, NDUFS2, NDUFS3, NDUFS4, NDUFS5, NDUFS6,
NDUFS7, NDUFS8, NDUFV1, NDUFV2, NDUFV3, NEB, NEBL, NECAB1, NECAB2, NECAB3, NECAP1, NECAP2, NECTIN1, NECTIN2, NECTIN3, NECTIN4, NEDD1, NEDD4, NEDD4L, NEDD8, NEDD8-MDP1, NEDD9, NEFH, NEFL, NEFM,
NEGR1, NEIL1, NEIL2, NEIL3, NEK1, NEK10, NEK11, NEK2, NEK3, NEK4, NEK5, NEK6, NEK7, NEK8, NEK9, NELFA, NELFB, NELFCD, NELFE, NELL1, NELL2, NEMF, NEMP1, NEMP2, NENF,
NEO1, NES, NET1, NETO2, NEU1, NEU3, NEU4, NEURL1, NEURL1B, NEURL2, NEURL3, NEURL4, NEUROD2, NEUROD4, NEUROD6, NEUROG1, NEUROG2, NEUROG3, NEXN, NF1, NF2, NFAM1, NFASC, NFAT5, NFATC1,
NFATC2, NFATC2IP, NFATC3, NFATC4, NFE2, NFE2L1, NFE2L2, NFE2L3, NFIA, NFIB, NFIC, NFIL3, NFIX, NFKB1, NFKB2, NFKBIA, NFKBIB, NFKBID, NFKBIE, NFKBIL1, NFKBIZ, NFRKB, NFS1, NFU1, NFX1,
NFXL1, NFYA, NFYB, NFYC, NGDN, NGEF, NGF, NGFR, NGLY1, NGRN, NHEJ1, NHERF1, NHERF2, NHLH2, NHLRC1, NHLRC2, NHLRC3, NHLRC4, NHP2, NHS, NHSL1, NHSL2, NHSL3, NIBAN1, NIBAN2,
NIBAN3, NICN1, NICOL1, NID1, NID2, NIF3L1, NIFK, NIM1K, NIN, NINJ1, NINJ2, NINL, NIP7, NIPA1, NIPA2, NIPAL1, NIPAL2, NIPAL3, NIPAL4, NIPBL, NIPSNAP1, NIPSNAP2, NIPSNAP3A, NIPSNAP3B, NISCH,
NIT1, NIT2, NKAIN1, NKAIN2, NKAIN4, NKAP, NKAPD1, NKD1, NKD2, NKG7, NKIRAS1, NKIRAS2, NKPD1, NKRF, NKTR, NKX1-2, NKX2-1, NKX2-3, NKX2-5, NKX2-6, NKX3-1, NKX3-2, NKX6-1, NKX6-2, NLE1,
NLGN1, NLGN2, NLK, NLN, NLRC4, NLRC5, NLRP1, NLRP10, NLRP11, NLRP12, NLRP13, NLRP14, NLRP2B, NLRP3, NLRP6, NLRX1, NMB, NMBR, NMD3, NME1, NME2, NME3, NME4, NME5, NME6,
NME7, NME8, NME9, NMI, NMNAT1, NMNAT2, NMNAT3, NMRAL1, NMRK1, NMRK2, NMT1, NMT2, NMU, NMUR1, NMUR2, NNAT, NNMT, NNT, NOA1, NOAZFP, NOB1, NOC2L, NOC3L, NOC4L, NOCT,
NOD1, NOD2, NODAL, NOG, NOL10, NOL11, NOL12, NOL3, NOL4, NOL4L, NOL6, NOL7, NOL8, NOL9, NOLC1, NOM1, NOMO1, NONO, NOP10, NOP14, NOP16, NOP2, NOP53, NOP56, NOP58,
NOP9, NOPCHAP1, NOS1AP, NOS2, NOS3, NOSIP, NOSTRIN, NOTCH1, NOTCH2, NOTCH2NLA, NOTCH3, NOTCH4, NOTO, NOTUM, NOVA1, NOVA2, NOX1, NOX5, NOXA1, NOXO1, NPAS1, NPAS2, NPAS3, NPAS4, NPAT,
NPB, NPBWR2, NPC1, NPC1L1, NPC2, NPDC1, NPEPL1, NPEPPS, NPFF, NPFFR1, NPFFR2, NPHP1, NPHP3, NPHP4, NPHS1, NPIPB12, NPIPB2, NPIPB8, NPL, NPLOC4, NPM1, NPM2, NPM3, NPNT, NPPB,
NPPC, NPR1, NPR2, NPR3, NPRL2, NPRL3, NPSR1, NPTN, NPTX1, NPTX2, NPW, NPY1R, NQO1, NQO2, NR0B1, NR1D1, NR1D2, NR1H2, NR1H3, NR1H4, NR1I2, NR1I3, NR2C1, NR2C2, NR2C2AP,
NR2E3, NR2F1, NR2F2, NR2F6, NR3C1, NR3C2, NR4A1, NR4A2, NR4A3, NR5A1, NR5A2, NR6A1, NRARP, NRAS, NRBF2, NRBP1, NRBP2, NRCAM, NRDC, NRDE2, NREP, NRF1, NRG1, NRG2, NRG3,
NRG4, NRGN, NRIP1, NRIP2, NRIP3, NRL, NRM, NRN1, NRN1L, NRP1, NRP2, NRROS, NRSN2, NRTN, NRXN1, NRXN2, NRXN3, NSA2, NSD1, NSD2, NSD3, NSDHL, NSF, NSFL1C, NSG1,
NSG2, NSL1, NSMAF, NSMCE1, NSMCE2, NSMCE3, NSMCE4A, NSMF, NSRP1, NSUN2, NSUN3, NSUN4, NSUN5, NSUN6, NSUN7, NT5C, NT5C1B, NT5C2, NT5C3A, NT5C3B, NT5DC1, NT5DC2, NT5DC3, NT5DC4, NT5E,
NT5M, NTAN1, NTAQ1, NTF3, NTF4, NTHL1, NTM, NTMT1, NTMT2, NTN1, NTN3, NTN4, NTN5, NTNG1, NTNG2, NTPCR, NTRK1, NTRK2, NTRK3, NTS, NTSR1, NTSR2, NUAK1, NUAK2, NUB1,
NUBP1, NUBP2, NUBPL, NUCB1, NUCB2, NUCKS1, NUCLEOLIN, NUDC, NUDCD1, NUDCD2, NUDCD3, NUDT1, NUDT11, NUDT12, NUDT13, NUDT15, NUDT16, NUDT16L1, NUDT17, NUDT18, NUDT19, NUDT2, NUDT21, NUDT22, NUDT3,
NUDT4, NUDT4B, NUDT5, NUDT6, NUDT7, NUDT8, NUDT9, NUF2, NUFIP1, NUFIP2, NUGGC, NUMA1, NUMB, NUMBL, NUP107, NUP133, NUP153, NUP155, NUP160, NUP188, NUP205, NUP210, NUP214, NUP35, NUP37,
NUP42, NUP43, NUP50, NUP54, NUP58, NUP62, NUP62CL, NUP85, NUP88, NUP93, NUP98, NUPR1, NUS1, NUSAP1, NUTF2, NUTM1, NVL, NWD1, NWD2, NXF1, NXF5, NXN, NXNL1, NXNL2, NXPE2,
NXPE3, NXPH1, NXPH3, NXPH4, NXT1, NXT2, NYAP1, NYAP2, NYNRIN, OAF, OARD1, OAS1, OAS2, OAS3, OASL, OAT, OAZ1, OAZ2, OAZ3, OBI1, OBP2B, OBSCN, OBSCN-AS1, OBSL1, OC90,
OCA2, OCC1, OCEL1, OCIAD1, OCIAD2, OCLN, OCRL, OCSTAMP, ODAD1, ODAD2, ODAD3, ODAD4, ODAM, ODAPH, ODC1, ODF1, ODF2, ODF2L, ODF4, ODR4, OFD1, OGA, OGDH, OGDHL, OGFOD1,
OGFOD2, OGFOD3, OGFR, OGFRL1, OGG1, OGT, OIP5, OLA1, OLAH, OLFM1, OLFM2, OLFM3, OLFML2A, OLFML2B, OLFML3, OLIG1, OLR1, OMA1, OMD, OMG, ONECUT1, OOEP, OPA1, OPA3, OPALIN,
OPCML, OPHN1, OPLAH, OPN3, OPN4, OPN5, OPRK1, OPRL1, OPRM1, OPTC, OPTN, OR10A2, OR10A5, OR10A6, OR10C1, OR10G8, OR10H1, OR10H4, OR10S1, OR10T2, OR10W1, OR11G2, OR12D3, OR13A1, OR13C3,
OR13F1, OR13G1, OR13J1, OR14A16, OR1A1, OR1F1, OR1M1, OR1N1, OR1N2, OR1S1, OR2AE1, OR2AG2, OR2B3, OR2B6, OR2C3, OR2G2, OR2J3, OR2L13, OR2M2, OR2M7, OR2S2, OR2T10, OR2T11, OR2T33, OR2Z1,
OR4B1, OR4C11, OR4C15, OR4C16, OR4D6, OR4E1, OR4K2, OR4N5, OR4S1, OR51B5, OR51F2, OR51G1, OR51Q1, OR51V1, OR52A1, OR52E5, OR52K2, OR56A1, OR56A5, OR56B1, OR5A2, OR5AK2, OR5AP2, OR5AU1, OR5D16,
OR5F1, OR5K1, OR5T2, OR6A2, OR6B3, OR6C2, OR6J1, OR6K2, OR6M1, OR6P1, OR6Q1, OR7A5, OR7C1, OR7G2, OR7G3, OR8H2, OR8K1, OR8K3, OR8S1, OR9A4, OR9Q1, ORAI1, ORAI2, ORAI3, ORC1,
ORC2, ORC3, ORC4, ORC5, ORC6, ORM2, ORMDL1, ORMDL2, ORMDL3, OS9, OSBP, OSBP2, OSBPL10, OSBPL11, OSBPL1A, OSBPL2, OSBPL3, OSBPL5, OSBPL6, OSBPL7, OSBPL8, OSBPL9, OSCAR, OSCP1, OSER1,
OSGEP, OSGEPL1, OSGIN1, OSGIN2, OSM, OSMR, OSR1, OSR2, OST4, OSTC, OSTF1, OSTM1, OTOA, OTOF, OTOG, OTOGL, OTOP2, OTOR, OTP, OTUB1, OTUB2, OTUD1, OTUD3, OTUD4, OTUD5,
OTUD6B, OTUD7A, OTUD7B, OTULIN, OTULINL, OTX1, OTX2, OVCA2, OVCH1, OVCH2, OVGP1, OVOL1, OVOL2, OVOL3, OXA1L, OXCT1, OXGR1, OXLD1, OXNAD1, OXR1, OXSM, OXSR1, OXTR, P2RX1, P2RX2,
P2RX3, P2RX4, P2RX5, P2RX6, P2RX7, P2RY1, P2RY11, P2RY12, P2RY2, P2RY6, P2RY8, P3H1, P3H2, P3H3, P3H4, P4HA1, P4HA2, P4HA3, P4HB, P4HTM, PA2G4, PAAF1, PAAT, PABIR1, PABIR2,
PABIR3, PABPC1, PABPC1L, PABPC4, PABPC5, PABPN1, PABPN1L, PACC1, PACRG, PACRGL, PACS1, PACS2, PACSIN1, PACSIN2, PACSIN3, PADI1, PADI2, PADI4, PADI6, PAEP, PAF1, PAFAH1B1, PAFAH1B2, PAFAH1B3, PAFAH2,
PAG1, PAGE2, PAGE3, PAGR1, PAH, PAICS, PAIP1, PAIP2, PAIP2B, PAK1, PAK1IP1, PAK2, PAK3, PAK4, PAK5, PAK6, PALB2, PALD1, PALLD, PALM, PALM2AKAP2, PALM3, PALMD, PALS1, PALS2,
PAM, PAM16, PAMR1, PAN2, PAN3, PANK1, PANK2, PANK3, PANK4, PANO1, PANX1, PANX2, PANX3, PAOX, PAPLN, PAPOLA, PAPOLG, PAPPA2, PAPSS1, PAPSS2, PAQR3, PAQR4, PAQR5, PAQR6, PAQR7,
PAQR8, PAQR9, PARD3, PARD3B, PARD6A, PARD6B, PARD6G, PARG, PARK7, PARL, PARM1, PARN, PARP1, PARP10, PARP11, PARP12, PARP14, PARP15, PARP16, PARP2, PARP3, PARP4, PARP6, PARP8, PARP9,
PARPBP, PARS2, PARVA, PARVB, PARVG, PASD1, PASK, PATE2, PATJ, PATL1, PATL2, PATZ1, PAWR, PAX1, PAX2, PAX5, PAX6, PAX8, PAX9, PAXBP1, PAXIP1, PAXX, PBDC1, PBK, PBLD,
PBRM1, PBX1, PBX2, PBX3, PBX4, PBXIP1, PC, PCARE, PCBD1, PCBD2, PCBP1, PCBP2, PCBP3, PCBP4, PCCA, PCCB, PCDH1, PCDH10, PCDH11X, PCDH12, PCDH15, PCDH17, PCDH18, PCDH19, PCDH20,
PCDH7, PCDH8, PCDH9, PCDHA11, PCDHA5, PCDHA7, PCDHAC1, PCDHAC2, PCDHB1, PCDHB10, PCDHB11, PCDHB14, PCDHB15, PCDHB2, PCDHB3, PCDHB4, PCDHB7, PCDHB8, PCDHB9, PCDHGA10, PCDHGA3, PCDHGA5, PCDHGA6, PCDHGA7, PCDHGA8,
PCDHGA9, PCDHGB1, PCDHGB2, PCDHGB4, PCDHGB6, PCDHGB7, PCDHGC3, PCED1A, PCED1B, PCF11, PCGF1, PCGF2, PCGF3, PCGF5, PCGF6, PCID2, PCIF1, PCK1, PCK2, PCLAF, PCLO, PCM1, PCMT1, PCMTD1, PCMTD2,
PCNA, PCNP, PCNT, PCNX1, PCNX2, PCNX3, PCNX4, PCOLCE, PCOLCE2, PCP4, PCP4L1, PCSK1, PCSK1N, PCSK2, PCSK4, PCSK5, PCSK6, PCSK7, PCSK9, PCTP, PCYOX1, PCYOX1L, PCYT1A, PCYT2, PDAP1,
PDCD1, PDCD10, PDCD11, PDCD1LG2, PDCD2, PDCD2L, PDCD4, PDCD5, PDCD6, PDCD6IP, PDCD7, PDCL, PDCL3, PDE10A, PDE11A, PDE12, PDE1B, PDE1C, PDE2A, PDE3A, PDE3B, PDE4A, PDE4B, PDE4C, PDE4D,
PDE4DIP, PDE5A, PDE6A, PDE6B, PDE6C, PDE6D, PDE6G, PDE7A, PDE7B, PDE8A, PDE8B, PDE9A, PDF, PDGFA, PDGFB, PDGFC, PDGFD, PDGFRA, PDGFRB, PDHA1, PDHB, PDHX, PDIA3, PDIA4, PDIA5,
PDIA6, PDIK1L, PDK1, PDK2, PDK3, PDK4, PDLIM1, PDLIM2, PDLIM3, PDLIM4, PDLIM5, PDLIM7, PDP1, PDP2, PDPK1, PDPN, PDPR, PDRG1, PDS5A, PDS5B, PDSS1, PDSS2, PDX1, PDXDC1, PDXK,
PDXP, PDZD11, PDZD2, PDZD7, PDZD8, PDZD9, PDZK1, PDZK1IP1, PDZRN3, PEA15, PEAK1, PEAK3, PEAR1, PEBP1, PEBP4, PECAM1, PECR, PEDS1, PEDS1-UBE2V1, PEF1, PEG10, PEG3, PELI1, PELI2, PELI3,
PELO, PELP1, PEMT, PENK, PEPD, PER1, PER2, PER3, PERP, PES1, PET100, PET117, PEX1, PEX10, PEX11A, PEX11B, PEX11G, PEX12, PEX13, PEX14, PEX16, PEX19, PEX2, PEX26, PEX3,
PEX39, PEX5, PEX5L, PEX6, PEX7, PF4V1, PFAS, PFDN1, PFDN2, PFDN4, PFDN5, PFDN6, PFKFB1, PFKFB2, PFKFB3, PFKFB4, PFKL, PFKM, PFKP, PFN1, PFN2, PFN3, PFN4, PGA3, PGAM1
